Organism: Homo sapiens
Source: DIANA-TarBase v9 (part 2 of 4)

Targets supported by HITS-CLIP, continued:
ENSG00000254706, NOMO2, TTR, TMC5, NMRK1, DPP6, SORCS1, PLPPR4, GUCY2D, ADH1B, SYT3, FMO5, GPKOW, TXNDC15, RALGPS1, RBM27-POU4F3, DACH1, FBXO33, LYPD5, ACP5, ABCC11, CRTAC1, TMEM150A, MCF2L2, CYFIP1,
C4B, SLC45A1, CDK5R2, PRRX1, ELAVL3, USP9Y, BTBD9, MTMR8, OPRK1, PCDHAC1, OLFM2, SAMD8, TCEAL9, C6orf89, CSGALNACT2, PLIN2, PIK3R3, ENSG00000285897, CUX2, SLC25A16, PTGIR, SLC2A8, MME, APOE, SLC16A10,
RPH3A, ATP2B3, RANBP3L, NEMF, SHF, NOVA2, CCDC177, HOXD1, ADGRB3, CYYR1, BCAS2, ENSG00000287856, ATP6V1G2-DDX39B, VPS9D1, GTF2H1, MAP3K6, ADRA2A, WDR64, SLC7A10, LRRC24, LAMTOR3, SPIDR, ENSG00000272916, GPC2, ZDHHC22,
MLIP, KANSL1L, RNGTT, SCUBE1, LMBRD2, ESS2, B3GNT7, PAK5, FKBP14, G6PC2, MEGF9, RPS6, CEBPG, AK9, IL1R1, ENSG00000283228, DPF3, PMS1, RGS17, PSD, DZIP3, BEND6, ZNF736, AASDH, REXO5,
CDK5RAP2, AJAP1, CD248, ANKRD18B, CTNNAL1, ENSG00000283580, NFRKB, NR0B1, DGKB, PYGM, CFTR, TBC1D23, SNCB, ZNF606, IL22RA1, TIMCC, GASK1B, SLC9A7, ARHGAP10, DZANK1, ENSG00000286001, ENSG00000249967, ENSG00000288671, ENSG00000285253, PIGH,
CPNE4, DSTN, GRM1, ZNF821, GUCY1B1, UBTD2, FIP1L1, THSD1, TCAF1, GLI3, PTPRN, FHL2, KLHL27, PHYHIP, IER5L, RGS8, ENSG00000258790, XYLT1, LRRC37B, CREM, SLC8A2, PPFIA2, IL1RAPL2, KCNJ4, DGKK,
PCNT, ADCK1, REV1, SLITRK2, CHLSN, CFAP44, DYNC1LI1, MMP2, PHF20, DEPDC1B, DYNLT2B, PREP, ENSG00000288684, TMEM263, CHL1, FAM114A2, ITM2A, ACER3, SLC17A4, RSRC1, WDR54, ZNF354C, FAM131B, ZFYVE19, HAP1,
ENSG00000285382, NDUFB7, ZC3H10, SRRD, EPHB6, JMJD4, ENSG00000286231, FAM216A, CENPF, SLC35E4, GRIN2C, SEZ6, IFT140, SLC17A6, HENMT1, CNR1, ZBTB12, AKAP6, ENSG00000260092, C5AR2, SYS1-DBNDD2, CLMN, TNFSF15, UNG, ATP2B2,
CORO2B, ARHGEF37, SMIM45, CPN2, ART3, ENSG00000272741, XRCC6, SRPX2, KBTBD11-OT1, ABRA, SYS1, SPOUT1, SRL, SYT13, RAB6B, FBLN2, RAB27A, C1QTNF3-AMACR, DPY19L4, PCDHA6, ZNF845, SLCO1C1, PLAAT1, ERCC1, ZFP28,
ADRA1A, ASPHD1, SOWAHA, RARB, ENSG00000289724, PRKCI, GDAP1L1, C2CD2, PROKR2, PAX6, PROX1, PLSCR1, IRX3, CAVIN2, TDRD5, SPECC1L-ADORA2A, FAM13C, RNF128, PARD6A, FAM149B1, EHBP1, BANF1, ALOX12B, NDNF, P2RY13,
TBC1D2B, INPP5F, AFG3L2, ZBTB7C, PTPRD, KCNS2, VWA5B2, DES, CPLX2, TERF1, ACOT9, UXS1, ACTBL2, PDZD7, ENSG00000285404, KBTBD12, HID1, EDA, OCIAD1, VLDLR, RUMY2, PCDHGB2, CEACAM6, SEMA4D, CTBP2,
UNC119, NELL1, SUN1, VSIG4, ENSG00000173867, ENSG00000257921, EMC3, ZHX1-C8orf76, MAGEL2, CGRRF1, IFFO1, LMBRD1, PPP2R2B, EFEMP2, PCLO, MLC1, CLEC1A, CENPC, DNAJC2, FANCF, TMX3, NOTCH2NLA, EFEMP1, MGAT5B, ZNF713,
SOBP, SH3GL2, RFX4, COMMD7, MAPT, ENSG00000291240, C2CD5, ZNF839, APLF, OPALIN, CNOT10, ABLIM2, EOMES, ALG12, PEX3, JAM2, CDYL2, AP1M2, KCNA3, RIMBP2, STON2, MYOCD, MGP, CNTNAP3, FAM20A,
ENSG00000264324, KLC4, SRSF12, KRCC1, CASTOR2, TFAP2E, HECW2, SLC6A13, SORCS2, PTCHD1, MPPED1, FSIP1, PSMD4, DNAJC15, GPS2, MARCHF1, NMNAT2, GIMAP4, CAPN7, GABBR2, PNPLA3, FANCM, PAK1IP1, PRMT3, MYEF2,
KCNK4, FAM234A, NUDT15, NPTX1, ZBTB1, PLA2G6, CTNNA2, UNC5C, MIF, FN3K, SLC38A11, ENSG00000264187, ENSG00000287694, TMEM131, ISG15, CPT2, ASTN2, EIF2S3B, ENSG00000285932, NEGR1, LYPD6, IDS, CNOT8, AVPI1, GOLGA7B,
CACNA1C, TAF1, ENSG00000271949, ZNF280C, C2orf80, STK31, MLXIPL, BLOC1S5-TXNDC5, LZTS1, SLC17A7, MAF, GABRA2, DCN, HIRIP3, DOK6, KCNV1, COL25A1, MEGF10, ZFAND4, KCTD6, OR10H2, TSNAX-DISC1, GPM6B, ANKRD44, NADSYN1,
ZNF26, ENSG00000288721, FGF9, BOC, BEND5, KLHL7, SLC12A4, KDM4C, PCDH17, ENSG00000256349, ZNF324B, RYR1, ENSG00000167774, LBX1, C2CD4C, ARHGEF15, RNF175, WDR7, RPA3, ABCG1, ADAM22, GLB1L2, SNRNP27, C6orf163, ENSG00000269590,
BTBD8, NTN3, C1orf50, BAG2, PRKN, IL17RC, SPTLC3, HDGFL2, CMSS1, EMILIN1, EPHX2, CFH, MTMR7, DPY19L3, ENSG00000289692, DPP4, TTC19, ENSG00000284057, CLDN5, ALDH3B2, KCNH7, TSPAN13, PANK1, QDPR, HFM1,
DNAJC18, KCNA6, MMAB, AFAP1L2, GPANK1, RPS10-NUDT3, GDI2, TTF1, CLMP, NSUN5, HMGCLL1, EXOC3, PRELP, ENSG00000264813, NCK1, RGS7, ENSG00000286132, TTC13, AGPAT4, MTUS2, ZNF875, ENSG00000283782, SETBP1, IFNAR2-IL10RB, MBLAC2,
SCHIP1, PAQR5, SIRAL2, GBP3, SLC12A7, CDC42, HLTF, DOCK2, GPR153, HAPLN4, ENSG00000255330, UBE2V1, EIF4E3, MED16, DTX3, CPAP, H4C13, LTN1, CARMIL1, TNIP1, ERCC8, GART, PPIG, MAG, ENSG00000289685,
HIGD1A, FAM153A, EPHA6, WDTC1, GRM5, UGGT1, DIXDC1, ANKRD10, SLX1B, ADAMTS9, GGCX, DIAPH3, PRPF38A, MCTP1, LTB4R2, PDE7A, PCDHGB1, PNPLA4, LYRM1, TRAPPC11, APBA2, CCDC81, TIMM29, DNAJC25, FBXL4,
ENSG00000269693, DIP2C, DEK, RABGAP1L, NEK3, LINGO2, ENSG00000286192, NOA1, AHRR, BCS1L, ST18, RFK, GPR158, DDX46, DET1, CRADD, CCDC136, DENND6B, RNF7, NRXN2, GPRC5B, MESD, PLRG1, SLF2, PCDHGB5,
NBEAL1, NTM, UNC80, GRPEL1, ANO4, CHCHD5, FRMD4A, SLITRK3, ZSCAN29, ARPP21, CDH4, RPL22L1, ATG10, CD8A, TMEM236, A1CF, ENSG00000285943, SLC40A1, SCCPDH, OAT, TMEM130, PCDHA13, HAPLN1, NEDD1, KIAA0232,
SVOP, NAGPA, CNFN, LPIN2, INSRR, NTNG1, CARTPT, TUBA8, HS3ST5, UBL5, CHRM1, EBAG9, ALPP, DENND2C, ENSG00000259164, MYL7, SFRP1, SCP2, EXD2, BEST1, TYROBP, STAC, OR2M3, TCF4, ENSG00000203546,
RAPGEF4, MYRIP, IGHMBP2, POMP, SULT4A1, DNAJC24, VDAC1, KIF20B, CD34, APH1B, ENSG00000288710, ENSG00000259522, C8orf44-SGK3, PTGES3, SYN3, KCNMA1, GOLGA1, THY1, ELAPOR1, ENSG00000288674, VEGFC, TPMT, PNMA8A, ENSG00000285942, ITPRIPL1,
PDCL3, RFX3, GALNT11, PDGFD, PAX9, MPST, APPL2, BRCA1, KHDC4, ST3GAL5, ENSG00000289282, PCDHGA2, STK17B, FOXO3B, BBS2, TMEM108, ENSG00000290318, CBFA2T3, METTL6, CLCN6, CDH11, PRORP, SREK1IP1, PCDHA5, FCN1,
MEDAG, GABRA1, USP2, FEZ1, FAM135B, SERTAD1, TMEM178A, TMEM25, SKAP2, CASP1, VWA2, TMEM59L, ZBED1, P3H1, ZFY, FGF12, BCO2, NIPAL4, SLC2A13, ABCA10, KLHL22, PTPRT, ENSG00000272921, RAMACL, HADHA,
SOX2, LRRTM2, ST8SIA4, MEA1, CPB1, CYTH4, NFASC, GET4, TRHDE, LGALSL, PPP4R2, SATB1, IFT172, ENSG00000272772, GBP2, GNG4, ENSG00000284461, USP45, KCNK10, ZNF154, STIM2, UNC5D, FSD1L, SPOCK2, SLC67A2,
TMEM109, USP8, GNPTAB, PCDHGA8, MAGEE1, ADCK5, TMCC2, DSCAM, GSPT2, IL11RA, DNAH10, ENSG00000255639, ODF2L, RNF182, HSD17B7, ZNF568, PSMA1, TAF5, GATA2, USP27X, ENSG00000285589, ZNF670, STX16-NPEPL1, UIMC1, PSMC6,
GPR34, STS, HNRNPAB, PKIA, DCLK2, MED7, PNPLA7, ITPKA, KRIT1, DNPH1, ENSG00000270149, ENSG00000251569, BBIP1, MTA3, PODNL1, ENSG00000281938, OSGEP, ENDOG, ENSG00000284776, CXXC5, RIN2, ACVR1, SRBD1, PGAP1, CCDC158,
ENSG00000262304, ZNF34, BTBD10, KIZ, SAXO6, OTUD5, GABRB1, ZMAT1, MNS1, WDR18, HCN1, POLA1, ESCO1, FAIM2, NCKAP5, SLC33A1, ELP1, ANK2, IL34, IMPACT, TP63, SYTL1, SNRNP25, CACNA2D1, P2RX7,
ENSG00000288637, PLD5, GTF2H4, GLS2, DRAXIN, HMGN5, PRRC2B, TRAPPC2B, NCAM2, LINS1, HIF3A, TAOK3, ENSG00000268193, KCNIP1, ENSG00000283977, CHRNA5, CEBPZOS, NACAD, SPHKAP, AURKAIP1, PKD2, FUZ, RDH14, ABCC8, SLC4A8,
SYT9, HPCAL1, COL13A1, GBP4, TPCN2, MTARC2, ENSG00000289690, CPPED1, CD37, ZNF329, ENSG00000285827, ARB2A, WWOX, SMIM17, SEZ6L, STMN4, B3GALT9, POTEF, GUCD1, PWWP2B, FAM111A, RPL27, TRIM17, TLR8, IL24,
P2RY12, LAMA1, HRH2, L3MBTL4, TEX26, NPTX2, PGRMC2, DERL2, PPM1E, CCDC170, GJA1, EPX, HAUS4, PRKD3, STAT5A, CYP20A1, CADM3, VPS50, PTPN5, RUNDC3B, PELI2, ARHGAP36, GRK5, WDR5, GRHL1,
ABCA5, CTDP1, ZNF511, MCHR2, ITGB6, ZFP3, GSTCD, PC, ENSG00000289763, CNPY2, EPS8, KL, TOX, NUDT13, OLFM3, PRRG3, LIPA, ENSG00000283149, SPA17, RPS10, ENSG00000283765, IFT81, MMUT, NNMT, ARHGAP6,
TTC38, FGF14, SYNPO2L, NOVA1, S100A1, ENSG00000256206, CCDC180, SEPHS2, ST8SIA2, SGTB, CPXM1, COL2A1, SST, ST6GAL2, SLIT3, POT1, TBCC, DBR1, SH3D19, ADAMTS2, EDRF1, SPICE1, CAMK4, MCTS1, ERICH3,
RALA, NFKBIZ, OSGEPL1, PCDHGB4, REEP6, DARS1, ZNF558, UST, CELF5, P3R3URF-PIK3R3, CALN1, TTC39A, ING3, EEF1A2, PTCHD4, FUT9, NANS, ALOX5, RCAN2, STRA6, ZNF746, QNG1, ZBED8, MECR, TBX3,
SRD5A3, SLC6A1, SLC37A2, CISD1, RRAGB, SCRT2, ARMH3, CFAP300, KBTBD3, KLHL38, CDH1, INKA1, STC1, RNF2, GRIN2B, GFOD1, BORCS5, CPEB1, CLEC2L, PLN, GNL2, CTRC, KCNC2, IFT52, TRMT9B,
SCN5A, TIMM8B, AMPH, SLC25A40, CIMIP5, PPP2R3A, PRKCG, KCNQ3, ACTG2, GPR37, CSNK1A1, DLX6, ENSG00000288591, PCDHA10, TMEM47, TRMT10B, NAA38, HS3ST2, NDRG2, APOD, FCGR3A, POLR2I, GINM1, LRRTM3, ZNF536,
UGP2, GPC6, CREG2, ELP3, ZSCAN32, DGLUCY, GABRB3, NR2C1, IL1A, NUFIP1, SNX24, CENPH, FNDC1, LYAR, CEP43, C8orf34, RP2, ZNF593, RFTN2, PAM16, HDAC5, POSTN, SLC17A9, TCAP, IQCN,
C2CD2L, TMEM144, SENP3-EIF4A1, FMOD, RNF207, ASAP3, SUSD1, ARMH1, TMEM67, MYLK, NIPA2, PGBD5, SYAP1, RABGAP1, DGCR2, SMNDC1, PLEKHB1, BPNT1, DTNB, ZNF236, VAMP5, PRG4, ALG13, ENSG00000260729, GBE1,
KIAA1671, SDS, METTL5, MYOM2, PUS7, ENSG00000286235, ERG, OLFM4, MORF4L2, MED12L, SFMBT1, ENSG00000273088, JAM3, MAGI1, PYGB, IFT46, AP3B1, ABCD2, COMP, SOS1, TESPA1, CHN1, SH3KBP1, SLITRK4, MFSD2B,
UTS2R, LYRM7, ZRANB3, EXOC6, TP53RK, BEGAIN, SLC12A5, SRARP, CEP72, FZD2, ISLR, CHST10, ENPP2, PIEZO2, ITGA9

Targets supported by HITS-CLIP, Luciferase Reporter Assay, Microarrays, PAR-CLIP, qCLASH (1):
EDN1

Targets supported by HITS-CLIP, Luciferase Reporter Assay, PAR-CLIP (2):
CCND2, CTHRC1

Targets supported by HITS-CLIP, Luciferase Reporter Assay, PAR-CLIP, pSILAC, qCLASH (1):
- IGF2BP2 (insulin like growth factor 2 mRNA binding protein 2)

Targets supported by HITS-CLIP, Luciferase Reporter Assay, PAR-CLIP, qCLASH (1):
CCND1

Targets supported by HITS-CLIP, Microarrays (218):
A2M, ACAD8, ADAMTS15, ADAMTS4, ADGRG2, ALPL, ANAPC2, ANGPTL4, ANTXR2, APLP1, ARFGAP1, ARHGAP44, ARHGEF28, ASAP2, AUH, BAK1, BMF, C1S, C3, CACNB4, CBLN2, CCDC80, CCN2, CHIC2, CHST11,
CITED2, CLCN4, CNN1, COL5A1, COQ6, CRIP1, CRYAB, CSPG4, CTF1, CTTN, CTXN1, CYB5R2, CYBRD1, CYTH2, DARS2, DBN1, DEPTOR, DGKI, DHRS7B, DIRAS3, DKK3, DLX2, DNAJB5, DUSP10, ECM1,
EDA2R, EGFL7, EIF5A, ELF3, ELN, ELOVL2, EMILIN3, ENO2, ENTREP1, EPHA7, F3, FAM217B, FBXL13, FHL1, FKBP5, FRMD5, GADD45G, GBA2, GDA, GFPT2, GLRA1, GMPR, GPRASP3, GREM2, GRHL3,
GSDME, GSN, GSTZ1, H2AJ, HABP4, HACD1, HECTD3, HERC4, HHIP, HOXC11, HSF1, HYI, IER2, IFI27, IFNB1, IL18, INA, INPP4B, IQGAP2, IRAG1, ISG20, ISL1, JAG1, KCTD16, KIF3C,
KLHL1, KLHL4, LACTB, LDAF1, LGR5, LURAP1L, LYPD1, MAMDC2, MCUB, ME3, MEX3D, MFAP3L, MIMS2, MN1, MPDZ, MRPL50, MVP, MYBL1, MYO5C, MYORG, NADK, NPC2, NUDT2, NYAP2, ODF2,
OLFML2A, OSTF1, P2RY2, PCDHAC2, PCSK1, PDGFC, PDZD2, PEAR1, PEX39, PHF23, PINK1, PKN1, PLCE1, PLCXD3, PLK4, PLPP4, PLPP6, PLXNA2, PLXNB3, POU6F2, PPARG, PRICKLE3, PRKAR1B, PRUNE2, PTPRR,
PTPRZ1, RAB3C, RALY, RAMAC, RASEF, RBKS, REEP1, REPS2, RIGI, RIMS1, RIPK4, RNF144A, ROR1, RSPRY1, SAC3D1, SH3RF2, SHISA2, SLC10A3, SLC16A2, SLC39A4, SMIM14, SNAPC3, SNX12, SPINT2, SPTAN1,
SPTBN2, SPTLC1, SQOR, SS18, SVIL, SWI5, TACC3, TBCB, TC2N, TEK, TG, TGM1, TIGD1, TLCD5, TLE1, TLN2, TLR4, TMEM205, TNFRSF21, TNNC1, TPK1, TPM4, TRIM21, TRPM2, TSPAN2,
TTLL11, TUBB3, TXNDC16, UBAC1, UBALD1, UBE2QL1, UBXN11, USP35, VAMP4, VCAN, ZC4H2, ZDHHC2, ZFP2, ZNF296, ZNF423, ZNF521, ZNF76, ZNF879

Targets supported by HITS-CLIP, Microarrays, PAR-CLIP (448):
RANGAP1, CDC42EP4, TLCD1, GREB1L, FUT8, PAN2, PANX2, KIAA0319, MAP2, EPN1, AGTPBP1, TEAD3, KRT8, FKBP8, STAT6, ELK1, ASS1, XK, SLC35A4, CEP55, PLXNA3, FADS3, TMEM54, MAP1S, TMEM51,
KDM3B, MRPL34, PTBP3, B3GNT2, SAR1A, CNOT4, DENND5A, FLOT1, SLCO4A1, TINAGL1, PTPRF, CANT1, CRIP2, SUV39H1, RNASEH2A, GJB3, DCAF17, CCDC85C, BSG, MMACHC, GPNMB, RAB3B, S100A16, RIC1, MOB3A,
CIZ1, VPS28, JAK1, LRFN4, PLXNA1, HYLS1, GLIS3, TPP1, NNT, NACC2, PRAF2, RTL8C, ARHGDIB, NGF, RAP1GAP2, COLGALT1, CHST3, PRMT6, POLR1E, LENG8, C1orf198, MLST8, GLOD4, PCIF1, IRF9,
PARP3, CYB5R3, CTSB, MYADM, FGFR1, PCGF2, TARBP2, FXYD5, PPP1R18, GIT1, ADRB2, SEMA3C, TSPAN9, CD109, LSR, ROGDI, PGAP4, RAVER1, ERLIN2, GJC1, RRAS2, ZNF787, DOCK1, PHF12, ACAP3,
TUBG1, ZNF185, UTP20, SERPINH1, APH1A, ANLN, SNX30, POLR3D, HK2, KLHL11, ADAM10, PRMT2IP, IPO13, MAZ, ICAM1, ACSL5, VAV2, AHNAK2, CCNF, SLC39A13, CANX, RNF24, PLD3, TNS2, NCDN,
FRMD6, CNTNAP1, FAM222B, BLOC1S1, CDC25A, DEPDC1, NAT14, ERMP1, MFSD8, ZNF585A, ARHGDIA, TLN1, EGFR, CYFIP2, SHB, F2R, ADGRG6, GLUD1, DPYSL3, C1orf159, TCTA, NINJ1, RASSF3, ADGRD1, SMURF1,
HK1, DKK1, CPT1A, SLC39A10, ZFP36L2, MRPL38, MET, EFHD2, IQCE, TLNRD1, CDC42BPB, FURIN, LOXL1, TGFB2, SERPINE1, KBTBD2, CST3, JAK2, LMTK3, NAGA, RUSC2, UBE2C, MAGEA1, ATOSB, AP2A1,
PLCD3, IRF2BP1, PDK2, OGFR, TBC1D2, PLPPR2, SRM, DEDD, SLC25A22, NUTF2, JOSD2, MINK1, DGKA, YPEL3, BMP4, TAGLN, EPB41L1, YWHAZ, SH3GLB2, RAB5B, ABCA1, NR2F6, DHRS11, SLC1A1, CAPN15,
PSAP, ILK, ARHGEF39, CDCP1, TMEM151A, NCOA5, SBNO2, TRIM47, BCL7B, CHMP1B, GMPR2, FOS, SLC2A6, MOCS3, APBB2, TGIF1, COPS7A, RNF19B, HAUS6, NSD2, RPS6KA4, PPP2R1A, PRKAG2, DTX2, CNN2,
ETS1, CHP1, ENTREP3, SLC6A8, MYH9, RAD54L2, DPH3, HYAL2, RBPMS, PCDH7, SLC12A6, SHROOM3, SEMA4G, ANO8, AKIRIN2, MRPL4, SLC17A5, CD9, BLVRB, CD46, KLF3, POLR1G, UBE2A, BMAL2, TIMP1,
ATP2A3, ADIPOR1, MDC1, TEAD4, SMARCA2, OAS1, HOXC10, BCL10, EHD2, GRINA, FBLIM1, PRAG1, OPTN, TP53I3, PTPRE, XAB2, TRIP10, MYO9B, PTPA, DOLK, MALL, EPAS1, P2RX5, BCL2L1, MUC1,
LIX1L, TMED2, ITGA5, EPPK1, HDAC9, PIP5K1C, ATN1, LMX1B, ADAM9, CORO1C, CD59, G6PD, UBE2H, STOML2, DGKZ, GPR137, PRDX5, ASAP1, ARHGAP18, ESYT1, SLC5A6, ELF4, UTRN, UGCG, SACK1D,
C19orf47, AMFR, YWHAH, DLGAP4, MLLT3, SEMA4B, ABLIM1, OSMR, PCGF5, HSPG2, GIPC1, SYNGR3, SLC35A2, CSRP1, PTPRB, FAM171A2, GNG12, RHOC, HDGFL3, DCUN1D4, RPAP1, LRP10, TEAD2, ENC1, STRN4,
TMEM185B, HOXC5, TNFSF9, L1CAM, TNIK, MOB3B, ZNF598, DOK4, GRN, S100A10, C6orf136, RBM14, SLC25A39, ITGA6, NEDD9, CTSZ, PCNX3, FBXO46, SRD5A1, SLC31A2, DAPK1, CNTLN, KCTD21, ZNF385A, PSMB5,
VPS37B, IGFBP4, UAP1L1, LMBR1, STARD3NL, PPP1R13L, FBXL19, SESTD1, SGMS2, COTL1, TAOK2, SLC35C1, C11orf24, SLC6A6, PTK7, AGRN, ARSJ, ABHD14B, ABR, MTA1, RASGRP1, DNAJC14, KIAA0040, CXCR4, UHRF2,
MYPOP, ATF2, ZSCAN22, DNAJB1, B3GAT3, ZNF646, MAPRE3, TGFB1I1, RAB30, SEMA6C, NEK10, RAB1B, BAG1, GLYR1, PPP1R11, TGFBR3, CERCAM, SLC6A9, RAB4B, MYO5B, TSC2, PTPN3, ZNF484, FAM89B, CPA4,
OSBPL3, PLAGL2, RPP25L, GRK2, IFRD2, CASKIN2, NOP10, SPATA20, PPP1R9B, NUCB1, WDFY1, PIGO, SMAP2, CGN, SHISA5, SMAGP, BIRC3, MICB, RAPGEF1, ZNF532, ORMDL2, INIP, ZNF579, SCAMP4, RECK,
TMEM121B, PTPRJ, ADISSP, FBLN1, TECPR2, SLC4A2, MARK4, ATP6AP1, MUC16, C9orf40, ABHD10, EIF2S3, CLN3, YIPF1, TMEM203, MOSPD3, DCAF15, GLE1, TFAP2A, NCKAP5L, RPUSD1, RGL2, C9orf72

Targets supported by HITS-CLIP, Microarrays, PAR-CLIP, pSILAC (18):
MAP2K2, TRABD, HMGA1, VAMP3, TBC1D13, CEMIP2, UBE2M, LRRC8A, ADGRG1, RHOG, GYS1, MARS2, SLC25A1, ERGIC2, RTCA, MAP7D1, NFS1, NAA15

Targets supported by HITS-CLIP, Microarrays, PAR-CLIP, pSILAC, qCLASH (9):
- ATG9A (autophagy related 9A)
- ATP6V1F (ATPase H+ transporting V1 subunit F)
- CDCA8 (cell division cycle associated 8)
- NHERF1 (NHERF family PDZ scaffold protein 1)
- NOLC1 (nucleolar and coiled-body phosphoprotein 1)
- NRAS (NRAS proto-oncogene, GTPase)
- PRKAR2A (protein kinase cAMP-dependent type II regulatory subunit alpha)
- PVR (PVR cell adhesion molecule)
- THBS1 (thrombospondin 1)

Targets supported by HITS-CLIP, Microarrays, PAR-CLIP, qCLASH (94):
ABCF1 ACIN1 ANKRD52 APLP2 ARID3A ARL2BP AXL BHLHE40 BRD10 C19orf53 C4orf46 CALM1 CAPNS1 CCNA2 CDC25B CLDN1 CTSA DCBLD2 DDA1 DOT1L DUSP3 DUSP4 DUSP5 DUSP7 E2F4
EGR1 EIF4EBP1 EPHA2 EZR FGD6 FLNB FN1 FOSL1 FOSL2 GLS GNS GSK3A INPP5A ITGB4 JUNB KDELR1 KLF6 KLF7 LAMP3 MAPKAPK2 MARCHF4 MFSD12 MMD MPV17 MRPS2
MTCL1 MYOF NFKB2 NIBAN2 PACS1 PAPPA PBX3 PGAP6 PHLDA1 PICALM PLEC PLK2 PODXL PPP4C PRKCSH PXN RMP24 RNF217 RPS6KB2 SCAF1 SF3B4 SKP2 SLAIN2 SLC44A2 SMAD3
SOX9 SPINDOC SSBP3 SYDE1 TBC1D25 TGM2 TIMP2 TM9SF4 TMEM115 TMEM131L TMEM259 TRIO TUBB4B UBE2R2 UNC13B VAT1 VIM WWC3 ZNF618

Targets supported by HITS-CLIP, Microarrays, pSILAC (5):
- RRP1B (ribosomal RNA processing 1B)
- ENG (endoglin)
- GEMIN7 (gem nuclear organelle associated protein 7)
- CENPB (centromere protein B)
- DUSP23 (dual specificity phosphatase 23)

Targets supported by HITS-CLIP, Microarrays, pSILAC, qCLASH (1):
COPG1

Targets supported by HITS-CLIP, Microarrays, qCLASH (8):
LIF PRXL2C UBASH3B RIN1 CXCL8 LAMP2 ATP6V0D1 HAGH

Targets supported by HITS-CLIP, PAR-CLIP (3751):
SCNM1, GPATCH2L, TUFT1, LTAP1, DNAJC3, XPO6, EXTL3, ATP1A1, PLOD3, TMEM184A, SLC38A12, XPOT, VPS18, GTF3C2, ABCC10, CCND3, TK2, MAVS, ARHGAP28, WIPI1, TECPR1, BRD3, BCOR, CYP4F22, AFAP1,
DDX3X, ERBB2, ACAD9, INPP4A, MBTPS2, KRAS, NUSAP1, NCAPH, LRP5, RFTN1, FBXO38, NUPR1, RRP36, ZNF804A, BCL9, COA1, CEP68, IGF2R, SCAI, BLZF1, SLC6A3, ZNF100, SLC3A2, COMMD4, PDE8B,
ECH1, MAN1A2, PPP1R10, EFNB2, RGS3, ZNF710, TSLIG3B, RNF144B, JADE3, BLTP1, CELSR3, TMEM59, CSMD1, ELOVL7, RTN4RL2, MAP4, ZNF284, GAL3ST1, ETFDH, CNNM4, CLIP1, ZNF384, CCDC92, SLC4A3, SP4,
GPALPP1, DHX9, HNRNPR, ALK, RAB29, UBQLN2, MDH1, NDRG3, NUP62CL, CDC40, ABLIM3, RMP64, CASP3, GPAT3, PHTF2, EDEM2, NOL8, MTMR11, AKAP9, OPA1, SSR2, ZNF655, MPRIP, TMEM165, EDIL3,
AMMECR1L, MINAR1, ZCCHC2, PABIR1, PIKFYVE, UTP23, KLF4, ATL2, FERRY3, BRD4, NT5C3B, PRDM15, NCLN, RAD18, ATP5PD, PIK3R4, FRYL, GNAL, SLX4, ADK, CCDC186, VPS26A, DDOST, ZSCAN9, SPDEF,
CSRNP3, GPX7, DOCK10, P4HTM, SEH1L, HSPA2, MAPK8IP3, CFAP97, STK35, LAD1, ELL3, UBR5, RNF5, TIMP3, ARHGEF4, SNX17, CEP76, TIPE1, MCUR1, SYNRG, BCR, G6PC3, GAREM2, RARG, HIRA,
PM20D2, C6orf132, DPP3, IDH1, ZMIZ2, MGA, BOP1, ATP1B1, ISYNA1, AMBRA1, CEP135, CD276, BLMH, YTHDC2, HSF2, GORASP1, TMEM164, ELAVL2, SIX4, STT3A, GDAP2, WNT9A, SUMF2, PLEKHM1, SASH1,
KPNA1, COPS8, R3HDM4, PPP1R15B, TTN, PEX5L, SLC15A4, LUC7L, RCHY1, TMEM145, WDR43, FNIP1, PPP1R3D, TTPAL, RXRB, LDLRAD3, JAG2, SEMA4F, BRK1, PPFIA3, DUSP14, PRDM2, P3H4, PLEKHA3, AKT1,
YY1AP1, ZNF570, LRP1, AP5B1, TGOLN2, PRR11, VARS2, TBC1D14, RALGPS2, PATZ1, TCF7, CAMTA2, FKBP3, FUT1, SNAP47, LHX2, SP2, NAXE, DPAGT1, PEX2, USP28, ZNF426, MAP3K11, MARCHF3, NRXN3,
KBTBD4, ZBTB26, ZNF184, EEIG1, SWSAP1, KAT2B, TIMM17A, WDR47, GLI2, RLIM, PARP8, ZNF280B, ACP1, ZNF74, TPPP, CEP170B, PSMD12, ZNF823, DCTN6, GOLPH3, CMAS, C6orf120, SNF8, KIAA1191, PLEKHO1,
SYMPK, STRIP2, ETNK2, KALRN, PPP2R2C, SHC1, DIS3L2, MADD, ICE1, MAFG, BBC3, DMXL1, MAML3, RNF168, UTP14A, AKAP1, CREB5, DISP2, BACH2, NECTIN2, ERF, MYCL, VANGL2, STX1B, ACADVL,
CSE1L, LGR4, KCTD17, NT5DC1, SLC9A6, RRP12, POGK, ZNF768, UBN1, SMAD9, LMO7, FOCAD, PHF14, SLC7A7, TEAD1, ZNF615, THOC2, TOR1A, TRAF7, SCN2A, GPT2, COPS4, FAM168A, SRSF11, AFG2A,
PSMA5, EIF2B1, EFR3B, SMARCAD1, PTCH1, MAN2B2, BRMS1L, SLC9A1, PRKCZ, BBX, SUPT5H, AXIN2, UBR1, KIF5C, MRPL35, TSPYL2, SPAST, SGPP2, TMEM250, CLOCK, ZHX2, ZNF433, ACVR2A, TRMT10C, ZNF827,
C2orf68, TRIM3, FLOT2, ATP1A3, MLEC, PRR3, VPS33A, NFIX, MGAT2, THNSL1, COMMD2, CHD9, RABGGTB, PTAR1, BSN, PIAS4, STEAP2, DDX1, ABHD4, PAN3, GTPBP1, ZNF200, KIFBP, TMEFF2, SPATS2,
ZNF557, CHUK, TMEM8B, PFKP, NSUN2, TCTN2, XPO1, CTNS, SAR1B, CDCA2, H2AX, TNFRSF10A, ZFYVE28, ATP13A2, ZNF625, PTPRM, HIVEP2, UPF1, APOO, MCL1, MCM9, SART1, S100A2, NPHP3, LMAN2L,
SMIM3, KXD1, EDEM1, TRANK1, MAF1, TET2, TMEM161B, CLIP2, FH, NALF2, SGK3, ALAD, DNAH6, TMED8, SH3RF1, TULP4, MTO1, WNT3A, PLAUR, ITFG2, ZBTB16, NISCH, TRIM32, CDIP1, SH3PXD2B,
SOCS5, MAST4, TMEM200A, BICD1, PCNX1, HNRNPD, RRP15, SPRY4, SUV39H2, CYB5R4, ST3GAL6, TSPAN5, SIK2, DNAJC22, EPS15L1, MYO18A, FOXO3, PTPN13, IGSF9, TMPPE, PLEKHG3, PTPRU, CAPN5, GABARAP, SIVA1,
SYNJ2, KIF21B, KCTD20, PSEN1, LPCAT4, YEATS2, HNRNPH3, PHLDA3, TBR1, SOWAHC, LRRFIP2, ZCCHC9, HDAC3, ARHGAP29, SOCS6, CDH6, WDR89, VPS13A, BCL9L, RNF146, RYBP, ZNF562, TSPYL5, SIM2, ATG14,
ZNRF2, TGFB3, STRN, DFFA, GPCPD1, CD2BP2, CAPRIN2, TMX1, VSIG10L, PIGA, CNOT9, NUP210, GATB, KBTBD11, PLEKHG4, ARSK, SYNJ2BP, WDR44, TMX2, NEO1, NAV1, GNB5, CISD2, CDH18, PTPRA,
MYNN, NUCB2, POC5, VPS35, SCARA3, MED24, PRKAG1, COG3, BICD2, LSM11, MLPH, STK38, TMEM50B, EEF2KMT, BUB1B, C1orf21, CRAMP1, AK5, GEMIN4, TENM4, PAFAH2, LIN7A, GPR157, CYBB, RAMP1,
PTGES, GAS7, DCLRE1A, MED23, ADAMTS1, BAIAP2L1, SLC35F3, ALDH16A1, SMYD5, STARD8, ZNF680, PIP5K1A, XBP1, ZBTB7B, SRSF9, ZNF276, H2AZ2, SYNCRIP, PLEKHG2, PLAGL1, MMP24, USP54, RBM10, ZC3H8, BTBD7,
UBE2J2, KLC2, MAP3K3, GGA1, EXT2, HEMK1, MYO19, ACE, OIP5, ATIC, DHX36, ARFGAP2, ALG2, ZNF687, CELSR1, TFE3, USP4, HSPA9, VKORC1L1, ALG10B, RNF31, CDC42EP2, PBRM1, ARNT, TTLL4,
RAB3A, PREB, TMEM168, SERPINA1, CISD3, IL1RAP, CDC23, SLC4A1AP, RAP1GDS1, SLC39A14, WRAP53, CDCA7L, MFSD2A, PIM2, ARMCX5-GPRASP2, DYNC2H1, ERVK3-1, PLPP2, EZH2, URM1, PCDH18, CDH24, KDSR, MEMO1, ASNS,
CCNE2, ETV3, SLC25A5, CHST15, MOCOS, GTF3C3, CLASP1, EP400, TMEM120B, ACTR10, ARHGAP19, PIP4K2B, TNKS, CAMSAP3, DNAJC16, NR2F1, ZMYM2, PSMG2, FARSA, RUVBL2, PEAK1, ZNF518B, XPR1, CEP120, TM9SF1,
COX5A, NAT10, SNAPC4, KAT8, NUAK1, PPAN-P2RY11, AMDHD2, TUBG2, ZNF107, ZNF469, CCSAP, MAP3K13, POFUT3, SEPTIN3, LRRC20, DENND1B, ZNF260, SLC6A17, SORT1, ARHGEF12, SLC66A2, IST1, CASD1, MAST3, BLOC1S2,
ZNF503, TRPM4, SHANK2, PCGF1, USP13, NUDT3, LMTK2, RELCH, PSMD1, ADCY6, EIF5B, TCF20, URB2, MAFF, KIAA1958, MGAT4A, APPL1, AARS1, DNMBP, STARD13, DNAJC30, SERPINE2, SENP5, COQ4, ZC3H7B,
NAGLU, RFC5, HSPA4L, DPYSL5, ATP9A, FZD4, CAMK2G, CNOT2, LIG1, P3H3, RBBP6, AGAP2, MYO1B, HS3ST3B1, SIPA1L1, B4GALNT1, ASB1, ATP6V0B, KIF1B, KLF11, ATP2C1, RMDN3, IMP4, SPRYD3, ACTR5,
RPS6KA5, MAP3K2, ARHGAP5, PLPP1, LDLRAD4, IQGAP1, PHC2, APBB1, SEC22A, FLII, GSS, YIF1B, ZBTB8A, COX10, SPG11, GINS1, MSL1, LARP1B, ADSS2, ZNF22, SLC30A3, PPP2R1B, DOCK6, OLR1, DCK,
FAR1, SCML2, STARD10, ZNF622, MFN2, TLE2, IKZF3, PPP1R12B, GPR108, EPM2AIP1, SRC, DESI1, OBSL1, DHX40, TRIM28, DNAJC6, LRRC42, ATP6V1A, SRPRB, MEIS3, STRAP, RBM3, GNA13, CD200R1, INSR,
TOR4A, UVSSA, NIN, RAD21, CYCS, WRAP73, GRB10, RPP14, TMEM101, CD151, DLG5, PI4K2B, EXOC8, RTRAF, P2RX4, TOR1AIP2, PDLIM1, KDM3A, EIF5, SLC30A4, FAM193B, MOB4, MAPKBP1, CCDC91, CAVIN3,
PSMA7, USP22, TGFBR1, AMOTL1, DDR2, FHIP1B, ITPRIPL2, TWSG1, TFR2, VPS72, GPBP1, CLCN3, PRKAB2, ELOVL6, ALAS1, HOOK1, RAD1, SUPV3L1, MYRF, GMFB, CARF, SNAI2, CYLD, KNSTRN, SLC61A1,
TPRA1, RAB11FIP2, TLCD4, SLC38A9, HCN3, ERCC6, SAP30BP, ALOX5AP, PIEZO1, TMEM143, LIPE, ELOA, ZC3H14, ZNF121, SRRM1, ATP10D, PTGR2, ZNF543, WDR31, RHBDF2, ZFP14, CDC16, MBD1, WFS1, BCKDK,
PATJ, EFCAB14, CCAR1, SUCLG1, KLHL3, IQSEC1, LIG4, ZBTB34, SPATA2, PPIL2, CAMSAP1, ANKIB1, BBS10, ZUP1, MTX2, STXBP1, HIPK1, CMTM6, KNL1, RNF10, AEN, SAP18, ZC3H3, SPRED2, ATXN1L,
STMN1, BAHD1, AP5S1, U2AF1L4, PHKG2, MAPRE1, CARNMT1, CLU, UBE2J1, RFLNB, FHDC1, B3GALNT2, SALL2, UNK, NDE1, BMP2K, WDR53, ADGRV1, MRPL27, ARK2N, ADD1, ZBTB47, LRIG1, FARSB, DOCK4,
TMEM192, EFCAB11, USP3, PDK4, ATP9B, ACACA, ING4, SLBP, B4GALNT3, CREG1, ARL14EP, ZDHHC16, UPF2, MGAT5, GLT8D1, MCM2, LYST, PDAP1, TP53INP1, PRKACB, WASHC5, FHIP1A, MAN1A1, MLXIP, PLXNB1,
ZFYVE21, ZFAT, HEBP1, KANSL3, ASB6, TPCN1, NEK7, UBA52, KNTC1, ZMYM1, BAP1, MBOAT7, HSPBAP1, FASTKD1, MPDU1, TRIM62, DPYSL2, STK11IP, NTRK2, ABHD13, GLIS2, FAM171A1, GAK, FOLH1, TJAP1,
CCDC25, ENTPD5, NBEAL2, FAM133B, SPTSSB, ENDOV, CACNA1H, GGA2, ZRANB1, CDKN1A, ID1, RABGEF1, EIF5A2, SYNJ1, SBNO1, FUT4, OTUD1, SLC68A1, MFF, SIRPA, LCLAT1, BOLA3, COL12A1, HADHB, CUL5,
C7orf25, ELF1, NOD1, CCP110, HROB, AVL9, HECTD4, HMOX2, TGFBRAP1, GLCCI1, MAP2K4, LONP2, MNT, SEC24C, RHNO1, MARVELD1, RBPJ, KLF12, ENTPD6, KIF13B, NT5C2, NOL11, RFWD3, SAMTOR, PALLD,
FAT1, ATF7IP, RASGEF1A, KIF24, HDAC1, CRTC3, CXXC4, CIB1, SRPRA, ZNF106, CAMSAP2, ZSCAN25, TRAPPC4, HERC1, DSEL, RSAD2, KYAT1, BAZ2B, SFMBT2, UBXN7, CARS1, ADAR, ZNF770, ARRB1, PNPO,
WDR26, FAM168B, FGFR4, RBX1, KCNN4, DHX15, SNRPD1, NAPEPLD, NSF, SH3BP5L, COQ8A, CSK, PCMTD2, LRPAP1, TAF6, NOP16, CRY1, UBR3, PI4KA, MPI, TFCP2, GPR17, CLPB, LIMA1, NCOA1,
PHLPP1, ZNF219, HOOK3, MVD, ZNF254, GPD2, EIF2AK1, SLC25A3, DENND4A, ALDH9A1, IRF7, THUMPD1, DMPK, DENND4C, AKAP13, PEMT, OAZ2, ARGLU1, DCLRE1B, AP5M1, RBM23, CAPZB, NYNRIN, CD68, ITSN2,
TMEM60, ORC2, SSBP2, ZNF25, WASF2, PTK2, NLN, TMTC4, GSTO2, GLMN, LSS, PCDHGA12, TOB2, RAF1, LIG3, ZNF496, RAB31, SZT2, RRM1, FOXRED2, SATB2, NRIP1, SNW1, N4BP2L2, TBC1D12,
MAIP1, STX12, ROS1, HELZ2, CAP2, IPO5, ZNF468, HOXA5, U2SURP, TSPAN15, KLHL12, NHLRC3, EMP3, NUP160, AIFM1, TMEM97, PLCB1, WDR90, DEPDC5, TUBA1A, PPP2R5D, DNAJB2, EXOC2, ZZZ3, VPS13B,
SCN8A, WDR24, C1GALT1C1, SGSM2, CDC42SE1, CNKSR3, TWNK, KDM4B, TSC1, SNRNP200, RAD54B, TNFRSF10B, SEC31A, ZFAND5, INPP5J, ARHGEF26, NFE2L2, AMH, IFI44L, RUSC1, DUSP16, DNAJB11, SSR3, PRTG, GBA1,
FITM1, FUBP1, KIF3A, NRXN1, SEPTIN6, PRC1, ZC3H15, AP1B1, CPNE1, BIRC2, COPB1, SHTN1, SLC7A1, TDP1, DCP2, PRLR, RAPGEF6, UBXN4, PPARGC1B, SLC26A2, NUP133, SMG9, RNPEP, SNRNP70, AGO2,
ATP6V1H, QSOX1, PMEPA1, SEC24B, PML, RAB5IF, BTG3, ACBD5, L3MBTL2, SEC24D, SLC25A42, MIEF1, MRPS25, ELK3, PAWR, ZBTB22, MAU2, EIF3C, LDHA, FYCO1, DNMT1, SLC1A5, NR3C1, KLHL24, ENSG00000263020,
DCAF4, LZTS2, CEP295, UCHL5, ZBTB20, ENSG00000254692, MDK, SLC25A11, TMT1B, ELAVL1, RNFT2, DTWD2, OS9, TXLNG, ZHX3, JUN, ARHGAP39, MRPS27, MGRN1, DCBLD1, SREK1, VMP1, MOGS, TENT2, KLHL5,
ITGB8, GANAB, ZNF398, NOM1, SUPT7L, MSANTD4, NCBP2, BLTP3A, CORO7-PAM16, POLH, LMTK1, RAB18, TONSL, KIF22, DIP2A, PFKM, NLK, ALDH3B1, HMGB2, RPS28, SIN3A, ADGRA2, RALGDS, PBX2, MYBPC3,
PPP2R2A, TEX2, STX6, GLG1, WDR48, ERBB3, BLOC1S5, ZNF765, GPATCH3, PELO, PRUNE1, EEA1, ZNF512B, PDCD2, WIPF1, SGSM3, ATAD2B, POLQ, HNRNPLL, DYRK1A, SLC2A1, ARHGEF10, PCDHGA10, NDFIP1, ZRANB2,
TNS1, RECQL4, SALL4, UBE2Q2, MACROH2A1, ZNF141, MICALL1, CEP89, PARP4, HMCN1, SBF2, RHOA, ISCA1, KITLG, CMYA5, FBXO21, GTF2A1, PLA2G4A, DDX23, TRMT10A, NAPA, ANKRD13A, FAM219A, SH3PXD2A, UBE2Q1,
ZNF420, RARA, PER2, RPF1, PERP, CLIC4, PSEN2, SESN3, CELSR2, SELENOK, OLA1, CCDC107, SERINC2, COX18, USP46, IL6R, SLC30A6, FBXO41, HCFC2, PBX1, MTF1, FBXL20, ARK2C, ACACB, ZGRF1,
DDHD1, PDXK, FBXL18, SOX11, EPB41, TXNDC5, SAMD4A, FZD3, SNX13, NEK9, SLC2A3, NOB1, WDFY2, RHOU, CPNE3, HHEX, ARL6IP5, PPARD, YRDC, NOL9, SERINC1, COL6A2, LAMTOR1, PCGF3, RASD1,
PALS2, DIS3, SEPTIN11, MAN2A2, KCNK1, ELP2, ZNF416, IRF3, UBE2E1, SUPT6H, HNRNPA0, PEPD, SF3A1, ITPR3, SPTSSA, ZBTB4, STK40, AJM1, MEST, SREBF1, DIDO1, MBOAT2, ALCAM, TAGAP, DNMT3B,
RNF19A, JADE2, STEAP4, DCC, SCYL3, SGPP1, ZNHIT1, ZNF791, PITX1, TRAPPC9, ZNF594, LDLRAP1, CIAPIN1, ASF1A, FBXW2, MYO10, JPH1, DGKD, B4GALT2, SERINC5, DDX39A, PIGN, PSKH1, APOL2, SLC43A3,
BTAF1, TNRC6C, AEBP2, ARHGAP23, SERP1, PEX26, NOL10, EIF3G, MRPL41, RAB3IP, RASSF2, TLL2, SELENON, ARG2, SLC38A7, CHCHD6, ZFHX3, CASP7, IFNAR2, EIF2A, POLR3G, HOXB4, ATXN10, MAML2, SMAD4,
GALC, ZMIZ1, KGD4, SEMA6B, ARL8A, ZNRF3, SRCIN1, TM7SF2, STAM2, ZNF267, ZNF516, GATAD2A, NRBP1, IL17RA, CWC22, TOP2B, CYB561, TAF4, ATF6, TBC1D7, SLC16A13, DCTN5, SF3B5, PARM1, CDKN2AIP,
FNBP1L, HMGXB3, TNK2, DEF6, ORMDL1, PRPF39, GPAA1, SMARCD2, PANK4, PTPN1, RBM15B, MAPRE2, TCF7L2, SOX12, PCDH9, SPHK2, PIAS3, SRSF7, KHNYN, RBM18, POU2F1, BAHCC1, PSRC1, ZNF257, UBE4B,
HACL2, NIPSNAP1, DYNC1H1, FCHSD1, PHACTR4, GREB1, FRY, CENPL, CLK1, FLVCR1, SNTB2, DGKH, LITAF, RNF11, DBNDD2, MACF1, GOLGA3, CLCN5, LTV1, ZCCHC14, WASHC4, DNMT3A, PGPEP1, RFX5, RUNX3

microRNA: hsa-let-7b-5p
